TG(16:0/18:3(9Z,12Z,15Z)/18:1(11Z))
Homo sapiens, Harmonizome dataset HMDB Metabolites of Enzymes

Link: http://www.hmdb.ca/metabolites/HMDB44480
Set type: metabolite
Association: protein-metabolite associations by manual literature curation
Measurement: association by literature curation

Genes (34):
APOA1 APOA4 APOA5 APOB APOC3 APOE CD36 CEL CES1 CETP CPT1A CPT1B CPT2 DGAT1 DGAT2 LIPA LIPC LIPE LIPF LIPG LPL MGLL MOGAT1 MOGAT2 MOGAT3
MTTP P4HB PLB1 PNLIP PNLIPRP1 PNLIPRP2 PNPLA3 PNPLA4 SLC27A1
